GO term: regulation of linear element assembly
Species: Candidozyma auris
Database: Gene Ontology annotations
Description: Any process that modulates the rate, frequency or extent of linear element assembly. Linear element assembly is the cell cycle process in which a proteinaceous scaffold, related to the synaptonemal complex, is assembled in association with S. pombe chromosomes during meiotic prophase.
Identifier: GO:0090006
Parent terms: is a regulation of cellular component biogenesis; is a regulation of cellular component organization; is a regulation of homologous chromosome segregation
Regulates: regulates linear element assembly
Child terms with annotated genes: regulation of linear element maturation (1)
Aspect: biological process
Evidence codes: IEA electronic annotation

Genes annotated directly (1):
- HRR25 (serine/threonine protein kinase HRR25): acts upstream of or within, IEA

Further genes annotated to more specific terms (1):
B9J08_002497
